microRNA set: poly-ADP-D-ribose binding (GO:0072572)
Species: Homo sapiens
Database: miEAA, GO Annotations indirect mature

microRNAs (154):
hsa-miR-1233-5p, hsa-miR-1245b-3p, hsa-miR-1248, hsa-miR-125b-2-3p, hsa-miR-1285-3p, hsa-miR-142-3p, hsa-miR-143-5p, hsa-miR-155-5p, hsa-miR-15a-5p, hsa-miR-16-1-3p, hsa-miR-16-5p, hsa-miR-17-5p, hsa-miR-1827, hsa-miR-186-5p, hsa-miR-18a-5p, hsa-miR-18b-5p, hsa-miR-1910-3p, hsa-miR-193a-3p, hsa-miR-193b-3p, hsa-miR-196a-3p, hsa-miR-211-3p, hsa-miR-24-3p, hsa-miR-2467-3p, hsa-miR-26b-5p, hsa-miR-3065-5p,
hsa-miR-30c-5p, hsa-miR-3120-5p, hsa-miR-3122, hsa-miR-3133, hsa-miR-3187-3p, hsa-miR-3187-5p, hsa-miR-33a-3p, hsa-miR-34a-5p, hsa-miR-34b-3p, hsa-miR-3612, hsa-miR-3613-3p, hsa-miR-3614-5p, hsa-miR-3663-5p, hsa-miR-3664-5p, hsa-miR-3677-5p, hsa-miR-371a-5p, hsa-miR-371b-5p, hsa-miR-372-5p, hsa-miR-373-5p, hsa-miR-377-5p, hsa-miR-378a-5p, hsa-miR-3913-5p, hsa-miR-3929, hsa-miR-3943, hsa-miR-4257,
hsa-miR-4267, hsa-miR-4268, hsa-miR-4270, hsa-miR-4284, hsa-miR-4287, hsa-miR-4307, hsa-miR-4323, hsa-miR-4330, hsa-miR-4432, hsa-miR-4435, hsa-miR-4441, hsa-miR-4455, hsa-miR-4457, hsa-miR-4478, hsa-miR-4505, hsa-miR-450a-1-3p, hsa-miR-4522, hsa-miR-455-3p, hsa-miR-4649-3p, hsa-miR-4685-3p, hsa-miR-4700-3p, hsa-miR-4701-5p, hsa-miR-4708-3p, hsa-miR-4716-5p, hsa-miR-4722-5p,
hsa-miR-4724-5p, hsa-miR-4735-3p, hsa-miR-4755-3p, hsa-miR-4768-3p, hsa-miR-4773, hsa-miR-4781-3p, hsa-miR-484, hsa-miR-485-5p, hsa-miR-5088-3p, hsa-miR-513b-5p, hsa-miR-5189-5p, hsa-miR-548ag, hsa-miR-548ai, hsa-miR-548ba, hsa-miR-548m, hsa-miR-548s, hsa-miR-5589-5p, hsa-miR-5687, hsa-miR-5690, hsa-miR-5692a, hsa-miR-570-5p, hsa-miR-5700, hsa-miR-574-5p, hsa-miR-577, hsa-miR-5787,
hsa-miR-588, hsa-miR-589-3p, hsa-miR-6073, hsa-miR-6086, hsa-miR-609, hsa-miR-612, hsa-miR-6131, hsa-miR-6134, hsa-miR-616-5p, hsa-miR-624-3p, hsa-miR-6499-3p, hsa-miR-650, hsa-miR-6500-3p, hsa-miR-6510-3p, hsa-miR-6511a-5p, hsa-miR-6513-5p, hsa-miR-6516-5p, hsa-miR-661, hsa-miR-665, hsa-miR-6736-3p, hsa-miR-6746-5p, hsa-miR-6754-5p, hsa-miR-6769a-3p, hsa-miR-6771-5p, hsa-miR-6772-5p,
hsa-miR-6776-5p, hsa-miR-6778-5p, hsa-miR-6790-3p, hsa-miR-6807-5p, hsa-miR-6808-5p, hsa-miR-6809-5p, hsa-miR-6815-5p, hsa-miR-6821-3p, hsa-miR-6843-3p, hsa-miR-6844, hsa-miR-6847-3p, hsa-miR-6848-3p, hsa-miR-6849-3p, hsa-miR-6860, hsa-miR-6865-5p, hsa-miR-6867-5p, hsa-miR-6884-5p, hsa-miR-6888-3p, hsa-miR-6893-5p, hsa-miR-6894-5p, hsa-miR-7160-5p, hsa-miR-7162-3p, hsa-miR-7854-3p, hsa-miR-877-3p, hsa-miR-9-5p,
hsa-miR-92b-3p, hsa-miR-92b-5p, hsa-miR-939-3p, hsa-miR-940
